Organism: Mus musculus
Source: Enrichr library JASPAR PWM Mouse 2025
Set type: genes with a predicted binding motif of a transcription factor near the promoter
Resource: https://jaspar.elixir.no/

Genes (2500):
Irgm1, Rlbp1, Pcdhgb5, Strn4, Casp14, Slc16a6, Ltbp4, Ermap, Mrm3, Pcdhb15, OR2L8, Timm10, OR5M1, Tpte, Mgat4c, Adm2, Zbbx, Srp19, Ccr1, Ace2, Erbb4, Plac1, Hddc2, Adgrg4, Cpb2,
Mettl14, Or5m8, Rnd3, Mterf2, Acod1, Sgcg, Cnep1r1, Cpne4, Nme7, Vwa3b, Aadacl3, Man1a, Rhbdd2, Gje1, Smim18, Lonp2, Grpr, Rasgrp2, Ctsa, Tmem134, Malsu1, Myef2, Adgrl3, Cacybp, Alkal1,
Nupr2, Arhgef26, Aida, Gripap1, Akr1b10, Irak1bp1, Or4b1, Tmem63c, Igsf8, Zfp128, Slc25a27, Abcc9, Mynn, Anp32b, MS4A6A, H3-4, Lats2, Socs4, Dnmt3b, Srsf6, Sh3d19, Abat, Resf1, Wdr43, Impact,
Kbtbd7, Tsacc, Or51i2, OR7A17, Fam221b, Or1s2, Des, Mapk14, Exosc9, Rprml, Tcim, Idi2, Rtca, SERPINB1, Phyhipl, Rhag, Slc25a38, Or9a2, Ang, Erich1, Fam222b, Serpinb2, Fyb2, Hao2, Sirpb1a,
Nup214, PYDC1, Ccl8, Cpne2, Itih4, Cel, Rhobtb1, Fam32a, Hnrnpc, Pzp2, Dcun1d1, Rnf122, Hormad2, Metrnl, Wdr38, Mmp25, Cstf2t, Ghr, Sytl2, Prss2, Tshb, Nectin3, Gpc5, Commd2, Cep41,
As3mt, Rfx8, Ugdh, ZNF383, Sult2a1, Slain1, Apom, Dnaaf6, Eml4, Tmem179, Marcol, Ube2a, Ttll9, Pou2f2, Pcnx1, Brip1, Srsf1, Or52r1, Or4c15, Sema6a, Zbtb5, Tmem167, Dync2i2, Kcnh8, Hspbap1,
Cdh10, SPINK9, Stx18, Neurod2, Lrrc58, Perm1, Prnp, Nodal, Nbdy, TUBA3C, Pdxp, Cdc45, Or11h7, Nek3, Klhdc9, Agbl2, KRTAP4-3, Satb2, TNFRSF10D, Dpep2nb, B4galt7, Chchd2l2, Tet1, Rtl3, Mllt10,
Sumf1, Or5an1, Ephb3, Csn1s1, Ccdc93, Plppr3, Catsperb, M1ap, Pik3c3, Ccdc3, Ifrd2, Phf6, Pcdhga5, Cnga4, Commd1, Or13g1, Or2w3, Mbip, Fam149b, Ctnna1, Zfp541, Gspt2, Nup160, Raet1e, Or2y1,
Itgb6, SLCO1A2, Rpl15, Med23, Ciita, Socs6, Psen1, Eif4a3, Pnisr, Pcdha4, Dnajc24, Tex46, Hsd17b1, Myct1, Odr4, Or10w1, Aen, Or52e4, Hexa, Or14j1, SULT1C4, Rrm1, P2ry12, Cpeb4, BOLA2B,
Mmp7, Ampd1, Patl2, Gabarapl1, Treml1, Strc, Klf8, Mtap, Fyb1, Ssbp1, Prl, Cd320, Mfsd8, Fbn1, Stx16, Atg4c, Cdk5rap1, Swsap1, Ugt2a1, Sft2d3, REG1B, Miga1, Tsc22d4, Ppm1b, Ube2u,
Pard3, Bag1, Cap1, Rbfa, Psmb8, Adh7, Iqcg, Tead2, Cabs1, Hapln2, Mpc1l, Crygb, Rubcn, CLEC4C, Rem1, Psma2, TRIM6-TRIM34, Slc25a42, Ntrk3, Camk4, Zmym6, Abcg2, Asb12, Nudt9, Phf11,
Mmp14, Cgrrf1, Dmtf1, SLCO6A1, Samd15, Ces4a, Ap1b1, Dcx, Cela3a, OR7G1, Aadacl4, Id3, Cops3, GTF2IRD2B, Or9i1, Upf3a, Pnma8a, Ap4e1, Serpinb11, Fam50b, OR51C1, ZNF317, TAS2R10, Dnajc10, Il1rl1,
Acot13, Fth1, HLA-DMB, Gnat3, Cdc6, Greb1, Bsx, Ing3, Dusp12, Pkm, Hmgcs2, Hltf, Terb2, Prss21, OR2T7, Tubgcp5, H2bc4, Copg1, C4bp, Timm22, Hal, Cenpc1, OR5T2, Or4c12, Shld3,
Clu, Or4k1, Fchsd2, Colec11, Chad, Rida, Corin, Cpsf6, Gstm1, Actl6a, Abhd13, Rptor, Tbc1d31, Ssu72, Sdf2l1, Cd79a, Cdca8, Cdc5l, RBMY1D, Tmco2, Tmem128, Mdm4, SPATA31F1, Smim31, Accsl,
Ubr3, Enpp5, Tmem126a, Gtf2e2, Krt24, Ogfrl1, Cep250, Galm, B3galt2, Sh3bgrl2, Ptrh2, Or10a4, Fzr1, Clrn3, Pkmyt1, Rnf5, SSX4B, Prr18, Cxcr6, Cpa4, Snrpd2, Il6, Jarid2, Psmb2, Tmco5a,
Slc4a5, RNF113A, Cops2, D630045J12Rik, Pla1a, ZNF274, Ebag9, Antxrl, Ctss, Gstk1, Crybb1, Atp5mc2, Alpk3, Prx, ZNF397, Fut8, Emc2, Mtcl3, Kif20a, Muc19, Mycbp, Psmc6, Rps23, Pdzd9, Dnm1l,
Apol7a, Fyttd1, Stradb, Twsg1, Miga2, Tbc1d7, Or2ag2, Dhfr, Slc28a2, Bdp1, Ccndbp1, Rbm44, Kera, Elmod2, Ctse, Ptges3l, OR7E24, Tmem230, Prorp, Ifit3, Nus1, Pdcd11, Traip, Ldb2, OR7G2,
Zan, Ift56, Ostn, Acrbp, Il17f, Slc22a6, Ncbp1, Eif4a2, Mrps18c, Or10a3, Strit1, Ankrd37, Polr1f, Apoc4, Kti12, Xpnpep3, Nup35, Plau, Arhgap9, Mcoln1, MAGEC3, S100z, Oosp1, Pias1, Pycr2,
Or6c76, Thap2, Potefam1, Tmigd1, Slc48a1, Ogfod1, Larp4b, Thoc5, Ripk2, Abcb5, Or2k2, Anxa4, Ly86, Clstn1, Tmprss11e, Gpr18, Arl14ep, Grin2d, Gp6, Rarb, Or2a5, Ubl5, Scn4a, Adad2, Lrp11,
Phf23, Dhx16, Clrn1, Dnaja1, Or51a7, Tex36, Naf1, Dtymk, OR5T3, Nlrp14, Jmjd1c, Rbm24, E2f6, Thbs2, DEFB130B, Txndc12, Chchd5, Sp8, Cpt1a, Pakap, Mfap5, Mmp27, Serpinb13, Atp13a5, Or4p4,
Timp4, Vps72, Tex28, Gatb, Stx17, Gsdme, Svs3a, Kdm2b, Brk1, Mansc1, Apob, Prodh2, Evx1, Peds1, Cyb5r1, Itgad, ZNF519, Or56b2, Eif3f, Acta2, Chchd3, Ppp6r2, Cox5a, Lztr1, KRTAP13-3,
Slc1a7, Micu3, Or9q2, Or4c11, Snapc5, Rgs20, Bub3, Ush2a, Col13a1, Rora, Bank1, Lipm, Kctd1, Hesx1, Ctdsp1, Foxl1, Maml3, Btbd6, Flrt2, Eny2, ZNF605, Mroh7, Col4a5, Htatsf1, Gcnt1,
Magix, Ly6g5c, Arl9, ZNF384, Lrr1, Tmt1a, Lce1m, Atp6v1e1, Ascc1, Tex13b, Tep1, Wdr62, Bbs1, Pcyt1a, Fbxw20, Acbd5, Anxa9, Ptprb, Arap2, Timeless, Pou1f1, Gdi1, Klhdc8b, H2BW1, Nin,
Dusp21, Ndufv3, Abt1, Ccdc172, Trem2, Fmnl3, Mterf4, Psd3, Mtx3, ZNF23, Tm4sf4, Tex13d, Tmem52, Myh8, Hp1bp3, Fyn, Lgmn, Eci2, Mrgprx1, Rlig1, Hebp1, Tmc3, LOC112694756, Nalcn, Rps19bp1,
Or8d2, Mogat2, Abhd16a, Omd, Gja10, Ctr9, Acot1, Mrpl40, Pqbp1, Pkhd1, Ppy, Nms, Poln, Hsd17b3, Setd1b, Ctrb1, Rdh14, Cutc, Ypel1, Saxo5, Bola1, Mcm6, Cycs, Catsperh, Rgs18,
Dync1i2, Faim, Nup210l, Hey2, Actrt1, Pcdhgc3, Cul5, Trim43b, DEFB113, Utp25, Rgs1, Trim26, Isca1, Cdr2, Or2h1, Mgp, Srsf4, H13, Lrrc19, Egr1, Irf2, Lasp1, Slc5a2, Pik3cg, Mthfd2,
Mrps15, Tmem232, Gdap1l1, Ltv1, Spam1, Gpr22, Csta1, Dkk1, Slc9b2, Degs1, Cdkl4, Pcdha9, Actbl2, Dhdds, Txnl4a, Or4k2, Cldn17, OR5F1, Mettl15, Ginm1, Krtap29-1, Rpap1, Plpp6, Cyp4b1, Rassf4,
Rasgrf2, Slc36a2, Asgr2, Eif5, Lrrtm3, Adam7, Slitrk6, Clec5a, Stk24, Erap1, Gpatch3, Plxna2, Or8b8, Dpep2, Brcc3, Or2i1, Lclat1, Lyrm2, Maf1, Ctsk, Itgbl1, Hipk4, Dcp2, BOD1L2, Lnp1,
Krtap3-3, Bcl2a1a, Atp10b, Mcm7, Asz1, Wrn, Prrx1, Ddb2, Susd6, Nlrp6, CKMT1B, Defa6, Tnrc18, Clptm1l, Klhl31, Hdgf, Or5m11, Gclm, Zdhhc18, Myo1e, OR5P3, Entpd4, Hjurp, Yipf7, Krtap4-1,
Auts2, Agps, Kbtbd8, Anapc5, OR2J2, OR5K4, Fam177a, Pdia6, Krt33a, Mettl26, Thoc2, Tarm1, Actrt3, Pdpr, Ppil4, Txndc8, Plac8, Rbm19, Soat1, OR5AC2, Cabin1, Vwc2, Cmc4, Actl9, Ccdc195,
Stard5, Incenp, Or10d3, Kcnj1, Eid2, Bub1, Colec12, Zfp770, Snapc4, Epx, Uxt, Wdr75, Erp27, VN1R4, Klk1, Ccdc91, Abca8b, Pno1, Vps29, Pex26, Dnase2b, Flt4, Pigu, Il13ra2, Ramp2,
Fam117b, Tnni3, Tmprss11f, Nr1i3, Rpl22l1, Fam120b, Mipol1, Cog3, Ugt1a6a, Nxt2, Glipr1l1, Trp53rkb, Irf9, Or5as1, Aass, Hcfc2, Sucnr1, Cul9, Cmtm6, Msantd5, Taf9, Tmem62, Dtd2, Ensa, Alyref,
Bicdl2, Mc2r, Rdh16, Xiap, Pla2g4c, Krt39, Trim28, Pcdhgb2, Wdr24, Gpr142, OR8H3, Tm4sf19, Taf5, Cfap58, Rpl28, Dnajc28, Gpr141, Gabrp, Ube2s, OR4F29, Srek1ip1, Uprt, Eif3j1, Esr1, Slc39a3,
Sepsecs, Pou2f3, Tcaim, Gucy2c, Abcb7, Zw10, Rpl35a, Chrm2, Zfyve27, Hmgcr, Cfap20dc, Tmem236, ZNF892, Tbx22, Nmnat3, Tpd52l2, S100a3, Farsb, Pcp4, Fam131c, Glipr1l2, Get1, Zfp146, Armc12, Taf1a,
ZNF429, Or8k3, DNAH7, Wdr73, Nedd1, Top3b, Clpp, Otx2, Artn, Gpr149, Shisa5, Rpa3, Atp5mk, Suclg1, Shisa3, Rasgrp4, Aatf, Pdcd2l, SLCO1B1, Tmod1, Arhgef33, Trpc7, Ccdc68, Zkscan5, Rap2b,
Cnrip1, Castor1, Cdc25c, Mindy4, Mrps34, Samd8, OR7D4, Osr1, Garin1b, Tyms, Dynlrb1, OR10H2, CCL21, MS4A4E, Lrtm1, Rps6ka6, OR5A2, Abcc4, Or8b12, Zbtb12, Tex22, Foxn3, OR9H1, Ugt1a7c, C8a,
Pla2g5, Dnaaf3, Vsig1, Brd8, Steep1, Otor, Alg13, Clec10a, Pex13, Msn, Slc16a3, Fa2h, Prex2, Megf10, Phox2b, LY6S, Agmo, OR2T5, Or1d2, Cd36, Liph, Spon1, Aoc1, Usp25, Nlrp9b,
Glra3, CALML5, Nnt, Kiss1, Dad1, Csmd3, Nek11, Or10g9, Nfat5, Tafa1, Stk4, Rabif, Troap, Srarp, Zcchc13, Oxnad1, Oxgr1, Tm9sf3, SLC60A2, Taf8, Pced1b, Or4n5, Dnajb2, Chd9, Abca6,
Cers1, Ptk2, Spata7, Tbc1d32, Or6a2, Or4a47, Dcakd, Ndufb2, Eppin, Borcs8, Sack1c, DEFB105B, Sharpin, Grk2, Tas2r146-ps1, Ints3, Gsdma, Nap1l5, Stx19, Capns2, Gzmb, OR14C36, Hpgd, Abcb1b, Ska2,
Or10c1, Gucy2f, Mdc1, Rpl3, Rsrc2, Tcerg1, Phka2, Mettl9, Hoxc12, Necap1, Aff1, Metrn, Tmem116, Or56a3, Rplp2, Fkbp8, Brca2, Rabggtb, Gimap6, Or4e1, Rint1, Rab18, Zfp426, Dnttip2, Zscan5b,
Pms1, Lig4, Wee2, Ca2, Nat8, Ptprk, Prdx2, Hsbp1l1, DEFB132, Lsm5, Bfar, Pcdha1, Rad51ap2, Mageb5, Ckap2, Rbm6, Tars1, N4bp2l1, Gbp4, Elmod3, Dnph1, Scin, Plin2, Riok2, Ddx11,
Snapc2, Zdhhc7, Phactr1, Med7, ISOC2, Pnkp, Heatr3, Brf2, Cnot6, Homer1, B4galt4, Lgalsl, ZNF623, Or10j5, Zranb2, DYNLT1, Pp2d1, Isx, Prdx5, OR5P2, Fcer1a, Dido1, Rad9b, Wdr5b, Mbnl2,
Ncr1, Hdac9, Selplg, Mapk10, Cfap126, Colq, Med24, Skida1, Zzz3, Myo5b, Or2t1, Hmgcll1, CNTNAP3C, Dis3l2, Ube3a, Or51i1, Sat2, Aspscr1, Slf1, Cdc14a, Tecrl, Dcn, Ccdc200, Hspb6, Shoc1,
Gpsm2, Kat6b, Stx8, Ecd, Ifna7, Cdk16, Kat8, Krt34, Akap13, Poc5, Smim40, Il10rb, Flg2, Ndrg2, OR4C46, Akip1, Polr1e, Szt2, Or52j3, Adamts20, Ints13, Med8, Psat1, Glb1, Nr5a2,
Psmb7, Cldn8, Chaf1a, Hoxb9, OR4A16, Map3k14, Ipcef1, Kcna7, Ggt5, Lrrtm4, Ufd1, Ccdc73, Uba7, Or4f17, Stip1, Plscr1, Nudt19, Zswim8, Synpo2, Prr11, Or6c3, Ccdc83, Kng1, Trak2, Pcbp2,
Polr1b, Scrn2, Haao, Tfap2b, Pbdc1, Sertm2, Eid2b, Kctd18, Fpr2, Ola1, Oplah, Krtap5-2, Syp, Rgma, Ndc1, Manbal, Iqcf1, Errfi1, Unc93b1, Kctd15, Grxcr2, Rrad, Slc6a9, Ccdc88c, Eml1,
Tbc1d14, Endod1, Ext1, Pigs, Gpr87, Amigo2, Psme3ip1, Or8u3, Ambra1, Ildr1, Ckap5, KRTAP4-5, Ryk, Gbp6, Mboat4, Percc1, C1qtnf1, Rhog, Cdk14, SLC9C2, Hemk2, SERF1A, Tac2, Srp9, Acly,
Proser3, Rps7, Isg15, Scand1, Zfp512, Pfdn4, Casp12, Rpf1, Siral2, Or52h1, Serpinb7, Colec10, Cxcl10, Ctnnd1, Brms1l, Gast, Cbln2, Aurkaip1, Gja3, Kctd3, Baat, Myo5c, Riox2, CT45A10, Samd9l,
Mrpl32, Il1rapl1, DEFB125, Zfyve19, Nupr1, Pdss1, Arsg, Gmnc, Tbc1d21, Or2b6, Bmp5, Znhit3, Pglyrp2, Smarcad1, Hmgcs1, P4ha1, Mrps21, Aknad1, Akap5, Uty, Espl1, Sec24a, Tmem117, Slc28a3, Dhrs7c,
Cox6a1, Ahnak, Cldn16, Nipal1, Rpl36a, TAS2R13, Dach2, Cd300lg, Vpreb1a, Or51l1, Gmps, Arpc2, Polr3e, Irf5, Dscam, Trim44, Oprk1, Hsd3b1, H3c13, Cnbd2, Rabep2, Vbp1, Pdhx, Or10x1, Snd1,
Nutf2, Nexn, Rhot2, Rab3gap1, Tnmd, Lipt2, Sostdc1, Cimip1, Dync2i1, Dennd4a, Csrp1, Snrnp35, Dynlt5, Plin1, Or5m9, Patl1, Prox1, OR5W2, Steap4, Eif1ax, Atg4b, Gjb1, Ppt1, Nudt17, CES2,
SLFN12L, Sipa1l2, Angptl1, Mrpl9, Wnt8a, Pcdha8, Dytn, Vdr, Bbox1, Or9k2, Cripto, Tac4, Park7, Ddx59, Heph, Mob1a, Trpv2, Ambn, Or4f15, Abce1, Vit, Col5a2, Poglut2, Foxk1, Rptn,
Clta, Eif2d, Ap2m1, Med10, Lpar6, Fuca1, Or56b1, Zfp551, PPP1R2B, Kpna1, Vps36, Abitram, Tmem45a, Or3a1, Tnfrsf4, Slco1c1, Myh13, Smpdl3a, SPIN2B, Rspry1, Tcea3, Ocel1, Dcaf11, TP63, Il33,
Glo1, Tdo2, Usp9y, R3hdm2, Golph3l, Wdr44, C4a, Or6c2, Yju2, Ccdc191, Or8b3, Fkbp5, Pir, Dnajc17, Dhrs7, Eif3k, Clec2d, Adgrv1, Rtraf, Tent5d, Lman1, Prkcsh, Crebzf, Sf3b4, Cenpw,
Dmac2, Ccdc107, Taf7, Polr1a, Fmo4, Rnf128, Smox, Smyd3, Ipmk, Pi4k2b, Ercc1, Or2w1, Drc11l, Nabp1, Nras, Cfap299, Il22, Ndufb11, Selenon, Slc6a5, Jade1, Tmem184c, Birc2, Ccdc174, Or1j4,
PPAN-P2RY11, Trdn, Mterf3, Dbr1, Tmem35b, Rilpl2, Clint1, Sectm1b, Mrpl13, Cntn6, Tmed2, Fam171a1, KIR2DL4, Pla2g1b, Ankrd22, Mindy4b-ps, Fmod, Or5k3, Ark2c, Dthd1, Mcemp1, Slc25a26, Terf2, Inpp4a, Atp9b,
Capza2, Iqub, Slc38a1, Chit1, Prr14l, Ulk3, Mrpl24, Acad10, Cenpa, Or51b6, Hnrnph2, Heca, Abcb8, Or11g2, Sfxn1, Klhl8, Hapln1, Zkscan7, Zfp750, Rag2, Pcdh20, Mars1, Ddx27, Crnn, Nrip2,
Gna12, Ces1g, Or6s1, Ccnyl1, Or5b12, Agxt, ZNF233, Rpl10l, Rsph4a, Gper1, Xrn2, Capn6, Gdnf, Cox15, Crebrf, OR4X2, Dohh, Rnaseh1, CYP2A7, Lipi, Mgam2-ps, Frat1, Or1n1, OR12D3, Crtam,
Ndel1, Harbi1, CLDN34, Spink4, Btn1a1, Phgdh, Pcdhga3, Tomm22, Pcyt1b, Rpl38, Brix1, Fabp9, Nadk2, Magi3, Gstm3, Mmrn1, Or8i2, Rab5a, Gprc5d, C1ra, Magohb, Adcy8, Pigg, Il25, Lpar2,
Yif1b, Mlf2, Csnk2a2ip, Gpx4, Dusp28, Mageb18, Cfap96, Acad11, Rpgrip1, Atcay, Fancc, Slc4a1ap, Tmem260, Rpl6, ZNF34, Fbxo47, Rbm7, Klrg1, Esr2, Trpm8, Zc3hc1, Siah3, Or5b3, Msh5, Ifi211,
ZNF213, Rragc, St13, Pcdha2, Kdm4b, Cmtr1, Iqcm, Lbx2, Cfap107, Chac2, Elp3, Marcks, Catsper3, Ikzf2, Aldoc, Glra2, Lmnb1, Lcn8, OR10H3, Dna2, DEFB136, Or52b2, Arl5b, Myom2, CYP4F2,
Tmem248, Plp2, Musk, Sf3b5, Rpl27, Prkag2, Zc3h7b, Kctd20, P4ha2, Cfhr1, Or5ar1, Eef2, Rapgef5, Hsdl1, Akap9, Dnaaf1, Actr5, Gimap1, Wdhd1, Unc80, Fbxo27, Sdhaf4, Fgl1, Kmt5c, Pdlim3,
Klk14, Coq3, Spns1, Dpp10, Dus3l, S100a9, Cpap, Prr5l, Vamp4, Tk2, Slco4a1, Or2a12, Spata13, Mblac1, Helq, Fundc2, Ndst3, Gba1, Ccdc188, Retsat, Drc12, Ankfy1, Mmp13, Arhgap6, Snx9,
Phkg1, Or51b4, Exoc2, Apobec4, Wdfy1, Akt1s1, Xcl1, Snca, Tas2r142-ps5, Abcc2, Magea10, Or52n4, Klrb1, CYP4F12, Pdilt, OR2A4, Sult1b1, Nhlh2, Nsa2, Pola2, Uqcrh, Tfb1m, Psen2, Gzmk, Polr3c,
TAS2R14, Ssbp4, Mepe, Tut1, Krr1, Gfra3, Serpini2, Anapc7, Slc26a8, Dcaf7, Rrs1, Copz1, Fanci, Soat2, Exosc4, Serac1, Skap1, Nlrp10, Alg1, Capn13, Kxd1, Zfp148, Cdh12, Depdc1a, Ddx39a,
Evi5, Lim2, Slc25a19, Psmd4, Or13c3, Or52a5, Zbtb20, Pcdhb5, Sltm, Kctd4, Or6n2, Mpg, CCL23, Zc2hc1c, Syce1, Or13d1, Actl6b, Kctd11, Mapk1ip1l, Arpc1b, Plpp5, Pcdha5, Samsn1, Cwc22, Txk,
Lgi2, Cetn3, Smad5, Pcdhb12, Pcdhgb7, Ralyl, Zscan25, Cpa2, Zcwpw2, Mrpl11, SERPINB3, Adcy5, Ear3, Mlkl, Racgap1, Ly6l, Prr15, Sin3a, Top1, Ovgp1, Nipsnap3a, Ogn, Pcdhb9, Brinp3, Dbx1,
Mef2c, Gfral, Cers6, Agr2, Kbtbd6, Rfxank, Ercc5, Lgals3, Tspan13, Id2, Mug2, Cyp4v3, Sry, Glod4, Pdzd2, Dcps, Bloc1s4, Lpcat3, Pgghg, L3mbtl4, Arsj, Lnx2, Or51g2, Cyb5a, Slc5a8,
Pparg, Nuf2, Recql5, Plpp3, Ankub1, Ifi35, Mtpap, PRR23B, Or13a1, Pcdha11, Fam13c, Ms4a12, Zfp608, Rp9, Ccnd3, Wdr4, Tlr4, Ctps2, Hdac4, St3gal4, Nop58, Clec9a, Dnai2, Eml6, OR4C16,
Spesp1, Slc30a3, Ahsp, Tnks2, Mtmr3, Dnah8, Erich5, Dynlt2b, Pofut3, Zpbp2, Adamts9, Fsd2, Xbp1, Tmprss11d, Kif24, Gml, Cxcr5, Dym, Cstpp1, Ibsp, Ppcdc, Plekhn1, ZNF334, Pot1a, Zbtb16,
Tceal9, H2bc13, Tarbp2, Micu2, OR4C45, St7l, Bcl11b, Ubxn2b, Or5d18, Gp2, Dux, Pcbd2, Nicn1, Hps5, Bbs4, Iars1, Kdm5d, TAS2R4, Ly9, Pcdhgb4, Lin9, Tlr6, Tdp2, Or4d10, Slc22a14,
Pdp2, Usp2, Cfh, Exd2, OR2AP1, Slc2a12, Pex16, Tagap, Grin3b, Dntt, Dennd2b, Ifngr1, Pasd1, OR5L1, Zpld1, Rnaseh2a, Eci1, Havcr1, Zkscan1, Elof1, Gcfc2, Slc19a1, Ccdc25, Gria2, Drosha,
Or8d4, Fam151b, Klrc1, OR14A2, H1f1, Kdelr2, Mef2b, PRAMEF7, Nvl, Slc16a13, Golt1a, Muc20, Lyzl6, Gramd1c, Cox8a, Gapvd1, Syndig1, Aldh3b2, Sap30bp, Zfp74, Tmem252, Rnf115, Spcs3, Ppp1r3a, Wnk3,
Spata31h1, Zbtb24, Sirt7, Snx32, Pmch, Gm14569, Pde7b, Pcdhb2, Scn3a, OR10AG1, Coa6, Ufsp2, Mkrn2, Eif2ak3, Tmc2, Mapre2, Klf17, Gadd45gip1, Itk, Caln1, Tmed5, Mphosph8, Ift74, Fabp1, Elapor2,
Trim10, Tor1aip2, Mipep, Ocm, Zfp422, Grm5, Stag2, Sptbn2, Mprip, Rpe65, Ndufaf7, C1s1, Atosa, Prph2, Bdh1, Ssr2, Pcsk7, Tcp1, Cnga1, Kcne1, ADH1B, Spag4, Ankrd40, Fbxo43, CYP3A5,
SERPINA3, Mical1, Chordc1, Farsa, Mt3, Ccnh, FAM90A19, Wdr18, Srl, Lair1, Sox6, Mbnl1, Syce2, Nudcd2, Nanos1, Tnfsf9, Minar2, Nsmf, Pnkd, Umad1, Peli2, Drd3, Tslp, Ung, Ccdc22,
Tbl2, Myh14, Lipc, Ttpal, Sod1, Dsg4, Opn5, Zbtb17, Rngtt, Tle6, Nlrp4e, Eqtn, Tmem185a, Ppbp, Tgm7, CTAG1B, ZNF780A, Ube2q2, Pcdhga9, KRTAP4-12, Gnpnat1, Agl, Ppid, Or10g6, Efcab14,
Fam174b, Yipf4, Mturn, Hnmt, Pdcd2, Cebpz, Klrk1, Lum, Lama4, Tmppe, Simc1, Atp6v1h, Far2, Il1b, Cav3, H2bc14, TVP23C-CDRT4, Cd209b, Ascl3, Selenbp1, Ell2, Hmgxb4, Smco1, Pmp22, Agbl3,
Or52n2, Cul2, OR51V1, Rab30, Mzb1, Npr2, OR8G5, Sulf1, Arpc3, Rab38, Or10s1, ZNF282, Xrcc4, Npb, Or51e2, Fabp2, Ptdss2, Or1b1, Apobec1, Tank, OR8K5, Kcnmb3, Tprg1, Vldlr, Spmip5,
Vegfd, Pate3, Cdc37, OR4C5, Cox7b2, Spag7, Klb, Fbxl4, St8sia4, Mdh1b, Smim44, Fam234b, Or2d2, Mrpl44, Steap3, Eloc, St3gal5, Tfam, Tcf7l2, OR2AJ1, Tefm, Kprp, Taf4b, Tomt, Kif18a,
Gap43, Or2f2, Mcmdc2, Arl6, Chia1, Tafa2, Per1, Mterf1a, 2510039O18Rik, Tas2r139, Bpifa1, Sars2, Vtn, Ogdhl, Or10g3, Tmprss15, Tmem192, Adam29, Inpp5b, Rpl29, Or5i1, Pgm5, Or2v2, Krabd3, Ms4a5,
Rtn2, Impg2, Pmaip1, Trim58, Mmp12, Rad21l, Pcdhgb1, Srgap1, Chchd2, Coa4, Slc9c1, Tspyl4, Slc29a4, Trappc13, Tmem156, Vwc2l, Mc3r, Plscr4, Cnot10, Or56a4, Snrpn, Rbmxl1, Ubqlnl, Gpt2, Gpr156,
St8sia3, Arfgap1, Ap5m1, PGAM4, Ube2v2, Tfec, Zic3, Irf2bp1, Popdc3, Ccdc201, Pcdhga10, Prcp, Serbp1, Or5al1, HBE1, Cldnd2, Sec24c, Tbl3, Tmem217b, KRTAP10-11, Mtmr2, Or5m3, Or10q1, Spata16, Trat1,
Map9, Trim5, Dnase2a, Gpr119, Ganc, Nmt1, Lnx1, ZNF174, Pnpla3, Crisp3, Cd300lf, Gpn1, Or6c6, Map7, Bola3, Tespa1, Fbxo17, Zc3h3, Bud13, Wdr20, Anxa10, APOBEC3H, Mesp2, Odad3, Or4a15,
Pla2g4a, Stk31, Oasl2, ZNF420, Hopx, Spink14, Psmc3, Wfdc11, Aga, Tnrc6b, Pus10, Tdrd12, Clasp1, Or6b3, Eif4ebp3, Sntb2, Cimip2a, Serpinb8, Slco2a1, FAM9B, Serinc2, Bicral, Calb1, Zfp647, Or52k2,
Exo1, Timm17b, Scamp2, Ptcd3, OR5H15, Idh3a, Larp4, Mrpl4, Slc7a3, Trim33, Slc35a2, Pcdhb3, Mrps10, Rhbdf2, Dlc1, Phex, Capza1, Scg2, Ptdss1, Gpm6a, Cxcr1, Slc29a1, Guca1b, Zfp46, Dnah14,
Nat10, Traf3ip2, Pex19, Ccdc66, Ddx3y, Mmd2, Dpy30, Frmd7, Hemgn, Ccl17, Ctso, Lmtk2, A1cf, Scaf1, Pth2r, Mageb16, Dgat2l6, ZNF845, Wscd2, Spink7, Sele, Ankrd65, Btbd18, Aste1, Lyve1,
Hoxd8, Or6c1, Poldip3, Cntn1, Ormdl1, Ddi2, Tdrd9, Ccdc28a, Pnpla2, Arid4a, Or6c70, Atf4, Cxcl3, SLC22A9, Eif3e, Kctd6, Mpzl3, Pou6f2, Nsun3, Or5c1, Rbm17, Abcd4, Aox1, Mrps35, Spag5,
Bace1, DEFB107A, Kif2c, Miox, ZNF724, Irag2, Psmd14, Ccl7, Gfm2, Serpinb6a, Rad17, Tenm4, Or5d14, Heatr5a, Chchd4, Nup133, Or51m1, Fgf13, Aars1, Abhd14b, Kat7, H2ac4, Tdrd7, Bpifa3, Ddias,
Cpvl, Dand5, Haus3, H2al3, Nek4, Cacnb3, KHDC1L, Copb2, Cep78, Prss16, DEFB116, Ak1, Scly, Or51q1, Rit2, Wdr47, Slc36a1, Slc17a6, Gpr21, Tgm4, Ifnar2, Mdfic2, Mto1, Lrrn3, OR2AK2,
Smarca4, Otogl, Itgb4, Rad18, Adgrf4, Clcnka, Trmu, Slc26a5, OR8G3, Cldn7, Anapc10, Plppr2, Or5d3, Efcab10, Pcdhga11, Lpin2, Mrpl1, Pkhd1l1, Ccbe1, Tmx1, CST9L, Zfp260, Cdh19, LOC107987479, Smim26,
Or2a14, Mrnip, Zscan22, Mrps2, Sel1l, Cep128, Dusp4, Ikbkb, Epgn, Aldh7a1, Ube2c, Or51f1, Pmel, Med12, Fam81b, Tyrp1, Sgcz, Krt2, Trim68, Ube4a, Tgfbrap1, Frmd4a, Vxn, Pogz, Pecam1,
Ppp1r15b, Lsmem1, Ebpl, Zfp775, F8, Gdap1, OR5K2, ZNF121, Cops4, Uba5, Dmrta1, Gal3st3, Hspe1, Msrb2, Syngr1, Dolpp1, Mpzl1, Cnnm3, Anapc1, Epc1, Acsm3, Rps20, Atg13, Hspa9, Chchd6,
ZNF446, RASA4B, Inhca, Cct3, Rxfp1, Phtf1, Slc10a5, Ms4a8a, Dpysl5, H2ac21, REG1A, Tmem39a, Myof, Napg, Dppa3, Plcxd2, Nif3l1, Or4k15, Rmp64, Galnt2, Spag17, RNF103-CHMP3, Phf5a, Pam16, Abcb11,
Cd53, Dmd, Ckm, Tnfrsf11b, Micu1, Spop, Enpp1, Exoc3, H4C15, Cdk18, Tmem68, CES3, Sh2d1b1, Arid5b, Ptger2, Tal1, Mrpl16, Cep295, Larp7, Ccdc9, Or8d1, Fbxw9, Pcdhb4, Or4s2, Pcdhga1,
Bhmt, Nkiras1, Kntc1, Tmem8b, Zc3h8, Rbms2, Golga4, Capstert, Pln, VN1R5, Dusp10, Top2a, Serpinb9, Atg4a, CEACAM21, H2ap, Gpld1, Cog1, Cplane2, Sar1b, C3ar1, Pygb, Anks4b, Tmem94, Cuzd1,
Fgf10, Bpnt1, LPA, Pappa, Gabrg2, Crot, Ankrd54, Ltn1, Orai1, Btbd10, Pxdn, Vgll3, Cylc1, Or6c74, Acot9, Teddm1a, Gpr37, Dnajc18, Psma8, Plet1, Clrn2, Mpz, Pcdhb16, Nosip, Pcbd1,
Jam2, Prr32, Or6x1, Mpeg1, Ilf2, Arhgap29, DEFB110, Ddx18, Gkn1, Or4l1, Rwdd3, Hdhd5, Secisbp2, Hspb1, Fsbp, Rbm12b1, Pcdh18, Akap11, Spata9, L3mbtl1, OR56B4, Fbxo34, Sycp3, Sec23a, Or2l13,
Tnfaip8l2, Klhl32, Cfap263, Eya1, Klhl24, Akt2, Ttf1, Hmmr, Rundc1, Tbc1d19, Mospd2, Nup155, Cpne9, Drc8, Anxa13, Atp23, Spata4, Ccr3, Slx9, Impa1, Zmynd15, H2ab2, Ghrh, Or6n1, Dgkb,
ZNF648, Slc14a2, Enam, Adam21, Sf3a3, Ccn6, Trim38, Tasp1, Olig3, Ppef1, Nfkbie, Insig2, Dock3, Eid1, Atp6v1b2, Slc25a2, Tm9sf4, OR2A1, Ctla4, Dmap1, Hc, Smtn, Ros1, Ccdc62, Or6c65

Set: HOXA13
